# cholinesterase activity

Organism: Arabidopsis thaliana
Source: Gene Ontology annotations
Aspect: molecular function
Evidence codes: IDA direct assay

Catalysis of the reaction: an acylcholine + H2O = choline + a carboxylic acid anion.

Shown not to apply (1):
- AT3G26430 (GDSL-like Lipase/Acylhydrolase superfamily protein): enables, IDA PMID:23430565

Identifier: GO:0004104
Parent terms: is a carboxylic ester hydrolase activity
